# TSR1

Organism: Homo sapiens
Source: miEAA, miRTarBase mature

microRNAs (82):
- hsa-miR-18a-5p
- hsa-miR-93-5p
- hsa-miR-17-5p
- hsa-miR-412-3p
- hsa-miR-3165
- hsa-miR-340-5p
- hsa-miR-5590-3p
- hsa-miR-636
- hsa-miR-6754-3p
- hsa-miR-6837-3p
- hsa-miR-302c-3p
- hsa-miR-6884-5p
- hsa-miR-3188
- hsa-miR-2467-5p
- hsa-miR-203a-3p
- hsa-miR-106a-5p
- hsa-miR-5693
- hsa-miR-20a-5p
- hsa-miR-142-5p
- hsa-miR-3145-3p
- hsa-miR-519d-3p
- hsa-miR-3975
- hsa-miR-106b-5p
- hsa-miR-496
- hsa-miR-194-3p
- hsa-miR-335-3p
- hsa-miR-4709-3p
- hsa-miR-576-3p
- hsa-miR-548ah-5p
- hsa-miR-372-3p
- hsa-miR-183-5p
- hsa-miR-186-5p
- hsa-miR-520f-3p
- hsa-miR-4796-3p
- hsa-miR-16-5p
- hsa-miR-520d-3p
- hsa-miR-4735-3p
- hsa-miR-526b-3p
- hsa-miR-3150a-5p
- hsa-miR-520c-3p
- hsa-miR-27b-3p
- hsa-miR-361-5p
- hsa-miR-32-3p
- hsa-miR-520b-3p
- hsa-miR-302d-3p
- hsa-miR-302a-3p
- hsa-miR-20b-5p
- hsa-miR-485-5p
- hsa-miR-6880-5p
- hsa-miR-4635
- hsa-miR-23b-3p
- hsa-miR-4710
- hsa-miR-653-3p
- hsa-miR-4699-5p
- hsa-miR-3171
- hsa-miR-6773-3p
- hsa-miR-3150b-5p
- hsa-miR-6847-5p
- hsa-miR-4420
- hsa-miR-520a-3p
- hsa-miR-6760-3p
- hsa-miR-3934-3p
- hsa-miR-4316
- hsa-miR-1324
- hsa-miR-373-3p
- hsa-miR-744-5p
- hsa-miR-181b-2-3p
- hsa-miR-92a-3p
- hsa-miR-302b-3p
- hsa-miR-181b-3p
- hsa-miR-18b-5p
- hsa-miR-3668
- hsa-miR-302e
- hsa-miR-421
- hsa-miR-8071
- hsa-miR-520e-3p
- hsa-miR-3605-5p
- hsa-miR-5093
- hsa-miR-2115-3p
- hsa-miR-3609
- hsa-miR-549a-3p
- hsa-miR-1208
